Transcription factor: ZNF341 (zinc finger protein 341)
Species: Homo sapiens
Database: ChEA3 tissue library, colon
Content: genes co-expressed with the factor in samples of this tissue

Co-expressed genes (300):
SLC25A53, SIRT7, STPG1, PEDS1, CCDC159, DFFB, TMEM134, WASH3P, C12orf43, TMEM143, AUP1, RBKS, CDK2AP2, TAPBP, ZFP64, RP11-849H4.2, PIN1, TREX1, DTNBP1, SFXN5, ZNF691, SGK3, ZNF687, ABCC11, GALT,
PEX16, ANKMY1, STOML1, TRIP4, ASCC1, DNAJC17, OTUB1, TSLIG1, RP11-77K12.1, BOLA3, POLD4, LAMTOR1, TPST2, TCHP, SPRYD4, SLC29A3, REEP4, CHMP6, ZNF226, COPS5, IFI35, SOX30, EMC4, CIDECP1, BIN3,
PCTP, TECR, PPIL6, ZBTB45, PRSS3, CYP39A1, CARD19, AC104532.2, ZNF576, PEX14, ALG9, TBC1D10A, PHF11, BLOC1S4, FSAF1, MANSC1, ATP6V0D1, TOP3A, TNFSF10, OSGIN1, ABHD8, NDUFA7, IQSEC2, ZSWIM1, SLC35E2A,
C19orf53, HCFC1R1, RNF5, MARCHF3, BORCS8-MEF2B, KXD1, DR1, SLC38A6, NDUFA12, MPV17, LINS1, CISD1, BTD, RP11-20I23.3, CARINH, ZNF706, ZNF606, FKBP2, C1orf210, COMMD7, CTC-487M23.8, AC011513.3, SUGT1, COMMD5, NAA38,
GPR35, C14orf93, RP11-561C5.4, ABHD13, IFIH1, TCN2, NPHP3-ACAD11, ZNF577, RPH3AL, RABGGTA, OXNAD1, TBC1D31, STX5, CDPF1, NDUFB6, SPATA2L, AC245100.1, BBS1, ATAT1, P2RY6, RETREG3, TAMM41, COPE, ZNF767P, JOSD2,
IL10RB, BOLA2, SH3BGRL3, SYNJ2BP-COX16, F8A3, GSS, LXN, TMEM69, APBA3, RNF146, PIP4K2C, CNKSR1, UBE2E2, SPSB3, RP4-613B23.5, AIFM2, CAAP1, TTLL4, HAUS7, ZNF682, MIF4GD, LYPLA2, MRPL43, PARP3, RP11-80H5.5,
AC241585.1, RP11-196G11.1, CMTM7, POLR2I, CCL15-CCL14, B3GNT8, ZNF771, SSBP2, RPP25L, CYTH1, C14orf119, ATP23, NDUFC2-KCTD14, ZNF346, RNASE6, FAM110A, IAH1, FKBP1B, HSD17B7P2, UBALD2, LRRC24, RBX1, TPP1, DNAJC15, SPA17,
FLAD1, TANGO2, DCAKD, GTF3C5, PPDPF, CIAPIN1, TM9SF1, NUDT16L2P, HSD17B1, PRR15L, THAP3, NDUFA3, RDH5, CDK9, FAM120AOS, STK16, TMEM175, EFCAB11, SLC35F6, NMUR1, UBE2L5, INTS4, MAPK7, BLOC1S2, ABCC10,
COG1, ABHD14B, GTF2E1, FDX1, IGFLR1, OCEL1, SQOR, ZP3, DDX20, SLC75A1, STXBP2, OST4, DCAF6, DAD1, RP11-497H16.7, UBE2L3, RP11-244H3.4, BABAM1, USF1, MAP1LC3A, AK8, CENPM, RAB11B, GNG5, TSTD1,
MTG1, MIEN1, PSMD10, B3GAT3, PIGBOS1, ZNF232, ECD, ATP5MJ, SIDT1, TMEM187, GGT5, TMSB4XP4, ST3GAL6, SUPT3H, ZNHIT6, TMEM11, SNAPC2, CCR10, MFSD8, CH507-9B2.1, NELFE, PEX11B, PSTK, EXOSC3, DHRS4,
PLPBP, RP11-371E8.4, RPS27L, KGD4, WDR83OS, GANC, MRPL44, LLPH, SLC51B, BFAR, COMMD3-BMI1, SPIN2B, C1orf162, MRPS11, COPS7B, CHCHD5, NDUFAF6, TAB1, POMK, CXCR3, SLC44A3-AS1, HACE1, TMEM171, HYKK, TMEM138,
GATB, ZDHHC13, AL358852.1, RP11-599B13.6, C20orf96, SCNM1, MRPL34, PDSS2, C1orf52, PTGES3L, ATP6AP1, SLC35A4, ABHD11, NBR2, RP11-255H23.2, RBM42, ATPAF2, FARS2, ALKBH3, NABP2, TIGAR, MKRN2OS, CCL28, GARIN5A, ACOT8
